# intraciliary transport (GO:0042073)

Organism: Drosophila melanogaster
Source: FlyEnrichr library GO Biological Process 2018
Set type: genes annotated to a Gene Ontology biological process

Genes (20):
CG3769, dila, Oseg2, IFT20, rempA, Oseg6, CG6652, Ttc30, IFT57, Oseg1, Oseg4, IFT46, IFT43, nompB, IFT54, IFT52, fu, cos, CG42366, btv
